Organism: Rattus norvegicus
Source: Gene Ontology annotations
Aspect: molecular function
Evidence codes: IBA biological aspect of ancestor; IDA direct assay; IEA electronic annotation; ISO sequence orthology

Genes annotated directly (6):
- Bglap (bone gamma-carboxyglutamate protein): enables, IBA
- Apoe (apolipoprotein E): enables, IDA PMID:21839718
- Muc19 (mucin 19, oligomeric): enables, ISO
- Prh1 (proline rich protein HaeIII subfamily 1): enables, IDA PMID:2438276
- Amelx (amelogenin, X-linked): enables, IEA; ISO
- Hacd1 (3-hydroxyacyl-CoA dehydratase 1): enables, ISO

GO term: hydroxyapatite binding
Binding to hydroxyapatite, the calcium phosphate mineral of formula Ca10(PO4)6(OH)2 found both in rocks of nonorganic origin and as a component of bone and dentin.
Identifier: GO:0046848
Synonyms: hydroxylapatite binding
Parent terms: is a small molecule binding
